Organism: Homo sapiens
Source: ChIP-Atlas target genes
Method: ChIP-seq peaks within 5 kb of the transcription start site, averaged over public experiments; at most 1,000 genes are listed

Genes ranked by mean peak score (1000):
NPAS4, IQSEC3, XKR7, INSM2, HTR5A, CPLX2, FRG2C, NKX1-1, LIN28A, RANBP3, RAB37, FAM24A, CELSR3, CHGB, SMIM17, GLRA1, L1CAM, BARHL1, MTRNR2L1, FRG2, GCFC2, RTBDN, MTRNR2L2, MSH3, DHFR,
LHFPL5, EPHA10, KCNH7, PTPRS, SCRT1, SNAP25, PCNA, NTSR2, HEMK2, SLC7A6OS, PRMT7, PMS2, AIMP2, CCDC92B, DLGAP3, CHRNB2, MAPK8IP2, EVI5, DNAJC6, SIGLEC10, LEMD3, RNF130, MMP24, UNC80, HES3,
KCNK12, PTMA, DTD2, KATNA1, SRRM3, OGDHL, SCRT2, HDAC2, MTRNR2L8, LTV1, AATF, SLC12A5, NPPB, ABCC6, UBE2Q1, RFC1, HPCA, CDIP1, H4C12, RBM28, MIPOL1, ODC1, E2F6, KDM3A, KLF11,
SAYSD1, ZPBP2, IKZF3, MARCHF4, DUX4, TRIM44, C14orf93, MYT1, PET117, KAT14, COL23A1, FAM227B, DTWD1, BCL7B, RNF103-CHMP3, RMND5A, HBQ1, HBA1, USPL1, HMGB1, TIGD1, EIF4E2, PGRMC2, CPQ, DLL3,
HMGA1, USP14, ZNF337, SCFD1, TMEM106B, CMTR2, EPM2A, ANKRD36C, DYNLT2, ERMARD, VGF, UTP11, H4C11, HECTD1, RBM18, MRRF, ANK1, CACYBP, EBAG9, TUBGCP3, SLC25A10, DHRS4L2, POLE4, HEATR5A, USP30,
SVOP, SPOP, TCAIM, NBPF1, SST, DDX1, MRPL3, TASOR, CHRM4, MFF, ANKRD36, VRK2, STX16, PMVK, SCGN, HDAC4, CHGA, CTDSPL, LRRC59, PHF3, ENOSF1, OR2T1, GOPC, CFL2, SLC35F5,
SLC39A3, MED31, C17orf100, ANKAR, GDAP1L1, SNRPB, RPL31, GRM1, LUC7L, SLC25A21, SEZ6, G2E3, MED23, STK25, ZFYVE27, STMN3, RTEL1, EFCAB13, NSFL1C, NAA20, FANCL, CERS6, CEP295, NT5DC1, PTPRN,
NOC3L, DHDDS, PTDSS1, MTERF3, TM9SF1, SRSF6, ITPRID2, THUMPD2, RESP18, FMNL3, SLBP, WDR35, MTF2, GTF3A, PCNX4, DPY19L4, PRKDC, MCM4, ATP5F1E, PEX3, ADAT2, MTX2, ANKRD36B, AHI1, PTP4A2,
CNPY3, FAM177A1, OXA1L, GTF3C3, PSMD12, ZCCHC7, NHLRC1, NRL, DIABLO, NDUFAF5, ESF1, ATIC, VPS16, PCED1A, ZNF219, TMEM253, ACYP2, RPS15A, DNAH14, ZSCAN30, FITM2, CCDC88A, GRIA2, RAD50, KANSL3,
FER1L5, MARCHF7, SNRPB2, C14orf119, ACIN1, STX18, WDR36, LMCD1, PHF1, MRTFB, HDDC2, USP37, RSL1D1, CNOT9, ZC3H6, CDCA7, AGPS, POLR2J3, NR1D1, PCK2, PYURF, PSMF1, PIGY, HERC3, FN3K,
CEP68, ARFGAP3, ASNSD1, ASDURF, ZNF644, TK2, CKLF-CMTM1, CKLF, ZNF23, WASHC1, TBC1D13, RSPH3, MRPL44, BICDL1, POLR3E, CNTRL, CASC3, C5, COPS7A, USP4, DCP1A, RABGGTA, LRP2BP, ANKRD37, STAT1,
SNX5, MGME1, DNAJC10, PCMTD2, NCOA5, DHX40, CCNL1, ZNF292, PGBD5, PDE1C, GDI2, CYB5R4, CFDP1, TMEM181, LATS1, ANO10, ABHD5, DCPS, WASHC4, RUSF1, PIK3R3, ENO1, ALG1, TOMM34, PIGF,
CRIPT, C10orf88, EPHX2, SCAMP5, PUM2, MOB4, STXBP6, TMX4, PLEKHM3, LTB4R, DCAF11, CIDEB, HSPE1-MOB4, HSPE1, HSPD1, GMCL1, CRYM, AKAP10, GDAP1, SLC35A3, CEMIP, ATRN, EAPP, C1orf53, ZFR,
SLC25A13, SPATA25, NEURL2, CTSA, EBPL, MPHOSPH10, MCEE, TTPAL, FUS, GEMIN2, CTNNB1, EIF4A3, AMZ2, XYLB, PDE6D, COPS7B, CCDC88C, AIP, GINS1, GFPT1, ERCC4, CCDC200, CDC16, ZNF84, TSEN15,
METTL9, PSME4, CDC27, PEDS1-UBE2V1, PEDS1, TINF2, MIA2, PTPN1, MTHFS, MMAA, LCLAT1, ACSL3, TPH2, TMEM230, ABCA3, TMEM186, PRKRA, PMM2, PJVK, EZH1, TMEM242, SLC35B3, FOXJ3, EXD1, CHP1,
VWC2L, STK4, TMEM268, SEZ6L2, ASPHD1, TBC1D15, KRI1, CDKN2D, NPM1, PDE4C, PDXDC1, MRPS5, TRMT6, MCM8, PSMD7, PMS1, ORMDL1, CTBS, CCDC66, MANBAL, COCH, BRMS1L, RIOK2, NOL7, HPS5,
GTF2H1, GPCPD1, DNAJC11, PSME3, NR1D2, NKIRAS1, FAM120B, NAGK, AAR2, NANP, MSH5, CLIC1, TEX14, RAD51C, PPP1CB, MXD1, NET1, FBXL16, NUP54, UGGT1, NME6, VPS29, RAD9B, NHEJ1, ADGRG6,
THOC3, TRMT11, SPAG4, RIOK1, CAGE1, TARS3, PHOSPHO2, CFAP210, DCP1B, SMPDL3A, LOC112694756, ZNF451, NDUFA12, PNPT1, IPO4, GOSR2, CDK5RAP1, ASCC3, PSMA1, PDE3B, HES6, PHF20, NOP14, GRK4, CRLS1,
CRH, RPL37A, AKAP7, ADK, PPP1R3E, BCL2L2-PABPN1, BCL2L2, ARL6IP1, RAE1, COPS6, ACTR5, UBE2E3, HEATR3, GATAD2A, PPP1R3C, TSEN54, CD302, CASKIN2, ZSWIM7, TTC19, SPTSSA, HHIPL1, CCDC85C, WDSUB1, PBX3,
SNRPD1, SLX4IP, MKKS, ZSCAN26, POLR2D, ANAPC11, ALYREF, SCAND1, XRN2, USP40, FN1, CRNKL1, CFAP61, SEH1L, RPIA, NABP1, TRIL, SH2D2A, NTRK1, CPNE4, CETN3, MTHFD2, H1-2, ABCF1, ZFP1,
ZC3H15, WFDC3, DNTTIP1, TRIM26, MCUR1, CCDC83, VTA1, RETREG2, NMBR, CNPPD1, RLIG1, SEC62, KLHL9, RBM12, LIMS1, CPNE1, ATP5MC3, SPAG16, ABCA5, CIMIP6, SECISBP2, RALGAPA1, FBXO33, COMMD1, CCT4,
BIRC6, HLCS, C2orf69, ACTL6B, TENT4A, SRP54, HMGCS1, DCAF10, TRPC4AP, NFAT5, MOGAT1, EIF2S2, AARS2, RNF149, DTNBP1, TMX3, NOL10, CWC25, CCDC102B, HAUS4, GNPDA2, ZNF280D, MARCHF8, SOD2, SLC40A1,
NBEAL1, DARS1, ATP6V1B2, SLC7A5, PDE7A, KIAA1586, INPP1, ANKEF1, ATP5MC2, IFNGR1, GCA, FOXN2, DRAM1, AKAIN1, WASHC2C, NUP50, ZGPAT, TGOLN2, KIAA1958, HSDL2-AS1, ARFRP1, SEC23A, GID8, DIDO1, THUMPD1,
RAB4A, PYGB, LRRC37A3, FRA10AC1, XKR9, FAABTP, LACTB2, TACO1, RPL5, PCTP, NCOA3, KCNC3, GZF1, EIF3CL, EIF3C, PGLS, LDHA, CLN5, ZCCHC3, RRN3, RANBP2, NEUROD1, DENND6A, FAM3C, WTAP,
TMSB10, TEFM, STT3B, OLA1, VAPB, SERINC3, SDHAF4, PGBD2, OSTM1, MAVS, UBE2D1, PTPN4, FOXRED2, DHRS4, ZNF326, PFN2, CLVS1, UGGT2, THNSL1, RBL1, RABL2B, GMNN, XPO5, TTI1, RPRD1B,
POLH, GTF3C4, DYRK3, DDX31, RAB5IF, PLD6, NUF2, NUBP1, MRPL21, IGHMBP2, RBM45, PDE11A, SMARCAL1, PRKAR1A, PHYHIPL, LACC1, CCDC122, BAG2, ACAD9, MSL2, MAP1LC3B, MAN1A1, GDF5, FBXO31, CEP250,
CD320, TNKS2, SGF29, MIS18BP1, GLS2, FAN1, EXOC2, APOB, KIF16B, MTCL3, SOD1, SLC9B1, H2BC5, H1-4, TANK, ROMO1, NFS1, LRCH3, L3HYPDH, JKAMP, DHRS4L1, CCT2, USP47, MRPL40, HIRA,
TBC1D19, GGA2, ARL2BP, PM20D2, NFU1, NPHP1, NME1-NME2, NME1, EIF3B, TRIP4, RIF1, PTPDC1, KANK1, TTLL4, TBCD, SLC36A4, RPS7, RMDN2, FARSB, NUP62, IL4I1, ERLEC1, ATF5, ASB3, COG7,
TOP1, UFL1, TMX1, SF3A2, PLEKHJ1, SULT6B1, RWDD1, PLLP, OSBPL8, NFKBIA, GPN1, CEBPZOS, CCDC121, FAM133B, NOB1, FANCA, CALM1, SHOX2, RSRC1, RPL17-C18orf32, RPL17, FAM187A, EFTUD2, DNAAF19, TMA16,
FAAH, PEX39, UNG, TNPO1, TBCA, RPS3A, PSMD3, EEA1, ALKBH2, TCFL5, LRP6, ZNF783, RBL2, NSUN5, FILIP1L, BUD13, AP3S2, WDFY1, UNK, PHF10, H3-3B, CUL5, PERP, HNRNPF, CITED2,
LAP3, ICE2, HEXD, GGACT, EIF2B3, DNAJA2, NGDN, MYLIP, ZNF296, SCAPER, PAQR7, NAE1, GEMIN7, ZNHIT3, TMEM182, SURF6, RPP21, OR6B2, NDUFA10, NUCLEOLIN, MTHFD1L, SLC67A2, COX18, TIGD2, SLC9B2,
ORC2, NADK2, CBX1, ZMYND10, PELI1, NPRL2, ERLIN1, CYB561D2, TAMM41, R3HCC1, ESYT3, C7orf25, TMEM41A, TEX10, RAD54L2, MICU2, HM13, HAAO, CSE1L, UBE2D3, RTF2, P4HA1, MSH2, MAT2A, LAMP1,
DNA2, CISD2, ZNF148, ZFAND5, TRMT61B, TENT4B, CSNK2A1, UTP4, TTC17, TMEM169, SMARCE1, RNF227, PECR, NDUFAB1, DERPC, CHTF8, APMAP, TMEM217, TBC1D22B, SMIM8, RRP1B, MRPS31, HSF2BP, DIS3L2, WDR43,
URGCP, UBE2D4, TTC32, PLEKHG4, LMAN1, GCLC, CTR9, WDR45B, SYP, PDP2, MSH6, BIRC5, TMEM18, OPRL1, LKAAEAR1, FTCDNL1, EEF1AKMT1, GTF2H2C, CNOT3, MRS2, KPNA2, HNF4G, H4C15, H4C14, CYP27A1,
ATP7B, ALG11, RDH14, MORN2, MBIP, DHX57, CPPED1, CLTC, CEP192, CBFB, UQCC2, TRDMT1, TDP2, RPL10A, RBKS, DYNLRB1, BABAM2, ACOT13, GXYLT1, GTF2H2C_2, ZBTB9, USP33, UCKL1, THOP1, SGTA,
RLF, QTMAN, FBF1, GORASP2, DPY30, UBXN4, STEAP1, PARD6B, NT5C, HASPIN, TUBD1, SRSF10, RPS6KB1, REX1BD, ACBD6, SLC44A1, RBM7, PNP, FH, C11orf71, ZNF391, VARS2, SNRNP48, TTC7A, RNASEH1,
RGPD8, RGPD6, RGPD5, MCFD2, GTF2H2, BLOC1S6, TOMM5, PRMT5, HADH, COQ9, CIAPIN1, BBS5, YWHAG, SUPT3H, NUP160, MCM9, KHDRBS1, EIF1, DUSP28, CDK5RAP3, C18orf32, ANKMY1, MRM3, KAAG1, GLOD4,
FERMT1, DYNLT1, DCDC2, PIGU, MLLT1, MED13, IDH3B, ADSL, POFUT1, PLAGL2, CDPF1, AKAP9, WDR33, PHACTR2, DDX42, CCDC47, AGBL3, RBP4, NEK3, DUS4L-BCAP29, DUS4L, COG5, TUBA1B, TARDBP, STEAP2,
SRSF7, SNF8, PROCR, UBR4, TSN, RBM34, PPME1, NUDT15, KCNH6, GADD45A, ETNK1, ZNG1B, C2CD3, SLC26A8, NCKAP1, MAPK14, GOT2, GJA10, CCDC171, WDR41, TMEM14A, THUMPD3, SIAH1, SCOC, RARS1,
OPRM1, MTMR2, HACE1, ERN1, CCDC43, ATOH7, SMAD2, NID1, IMPDH2, CDC5L, AK2, AGK, TMEM106C, PSMD14, POGK, NAPB, LOC389831, FRG1, BIRC2, ABT1, EPB41L4B, CLK1, CDC73, RUVBL1, PTCD3

Factor: ZNF883 (zinc finger protein 883)
